Relations of Homo sapiens GALNT2 in curated interaction databases, through Pathway Commons

GALNT2 interacts with AP4M1 (IntAct/BioGRID) [PMID 26496610]; AP4S1 (IntAct/BioGRID) [PMID 26496610]; B3GNT2 (BioGRID) [PMID 33961781]; BCAR1 (BioGRID) [PMID 33001583]; BCL2L13 (IntAct/BioGRID) [PMID 32296183]; CCDC8 (BioGRID) [PMID 24711643]; CCL3 (BioGRID) [PMID 33961781]; CDC42 (BioGRID) [PMID 31478661]; CLEC12B (BioGRID) [PMID 33961781]; COQ9 (IntAct/BioGRID) [PMID 32296183]; CSPG5 (BioGRID) [PMID 33961781]; CYB5R3 (BioGRID) [PMID 31536960]; DLK2 (BioGRID) [PMID 33961781]; DPYSL3 (BioGRID) [PMID 33961781]; ECT2 (BioGRID) [PMID 31586073]; EMC1 (BioGRID) [PMID 27342126]; EMC2 (BioGRID) [PMID 27342126]; FAM20C (BioGRID) [PMID 32149426]; FAM3C (BioGRID) [PMID 22939629]; FIBIN (BioGRID) [PMID 33961781]; GOLPH3 (BioGRID) [PMID 34473204]; GOLPH3L (BioGRID) [PMID 34473204]; GORASP2 (BioGRID) [PMID 35271311]; HADHB (BioGRID) [PMID 31536960]; HFE (BioGRID) [PMID 33961781].
GALNT2 interacts with HNRNPL (BioGRID) [PMID 28611215]; HPX (BioGRID) [PMID 33961781]; HTR1B (BioGRID) [PMID 33961781]; ISG15 (BioGRID) [PMID 33024031]; ISM2 (BioGRID) [PMID 33961781]; KASH5 (IntAct/BioGRID) [PMID 25416956, 32296183]; LCOR (IntAct) [PMID 35914814]; LMBR1L (BioGRID) [PMID 31073040]; LMNA (BioGRID) [PMID 24623722]; LRTM2 (BioGRID) [PMID 33961781]; LY86 (BioGRID) [PMID 33961781]; MGST1 (BioGRID) [PMID 31536960]; MKNK1 (BioGRID) [PMID 35271311]; MMGT1 (IntAct/BioGRID) [PMID 26496610, 27342126]; MPPE1 (BioGRID) [PMID 33961781]; MRM3 (IntAct/BioGRID) [PMID 32296183]; MRPS5 (BioGRID) [PMID 22939629]; MUC1 (HPRD) [PMID 12754287]; NIPAL1 (BioGRID) [PMID 33961781]; NOD2 (IntAct/BioGRID) [PMID 21699783]; NPC1 (BioGRID) [PMID 33144569]; OCRL (IntAct) [PMID 25107275]; PDGFRA (BioGRID) [PMID 33961781]; PEX19 (IntAct/BioGRID) [PMID 26186194, 28514442, 33961781]; PGAM5 (BioGRID) [PMID 31536960].
GALNT2 interacts with PIANP (IntAct/BioGRID) [PMID 28514442, 33961781]; PODXL2 (BioGRID) [PMID 33961781]; PRPF40A (BioGRID) [PMID 22939629]; PTCH1 (BioGRID) [PMID 33961781]; PTPN1 (IntAct/BioGRID) [PMID 26496610]; PTPN11 (IntAct) [PMID 31585087]; PTPRC (IntAct) [PMID 31585087]; RAB1A (BioGRID) [PMID 35271311]; REEP5 (IntAct/BioGRID) [PMID 26496610, 33961781]; REEP6 (BioGRID) [PMID 33961781]; RMND1 (BioGRID) [PMID 33961781]; RNF4 (BioGRID) [PMID 29180619]; RPN2 (BioGRID) [PMID 36168628]; RPS15A (BioGRID) [PMID 22939629]; SCARB2 (IntAct/BioGRID) [PMID 30833792]; SDC4 (BioGRID) [PMID 33961781]; SFTPC (BioGRID) [PMID 33961781]; SLC25A4 (BioGRID) [PMID 22939629, 31536960]; ST14 (BioGRID) [PMID 33961781]; STX5 (BioGRID) [PMID 35271311]; TGOLN2 (IntAct/BioGRID) [PMID 26186194, 28514442, 29568061, 33961781, 35696571]; TMED10 (BioGRID) [PMID 35271311]; TMED2 (BioGRID) [PMID 35271311]; TMEM106A (BioGRID) [PMID 33961781]; TMEM106B (BioGRID) [PMID 33545068].
GALNT2 interacts with TMEM59 (BioGRID) [PMID 33961781]; TMPRSS13 (BioGRID) [PMID 33961781]; TMPRSS4 (BioGRID) [PMID 34709727]; TRIM25 (BioGRID) [PMID 29117863]; TRIM67 (BioGRID) [PMID 36215168]; VDAC1 (BioGRID) [PMID 31536960]; VDAC2 (BioGRID) [PMID 31536960]; VDAC3 (BioGRID) [PMID 31536960]; VIRMA (BioGRID) [PMID 29507755]; ZMPSTE24 (BioGRID) [PMID 22939629]; ZNF598 (BioGRID) [PMID 28685749]; ZRANB1 (BioGRID) [PMID 35944360].